# protein serine/threonine/tyrosine kinase activity

Organism: Bos taurus
Source: Gene Ontology annotations
Aspect: molecular function
Evidence codes: IBA biological aspect of ancestor; IEA electronic annotation

Catalysis of the reactions: ATP + a protein serine = ADP + protein serine phosphate; ATP + a protein threonine = ADP + protein threonine phosphate; and ATP + a protein tyrosine = ADP + protein tyrosine phosphate.

Genes annotated directly (1):
- TTK (TTK protein kinase): enables, IEA; IBA

Genes annotated directly: enables, IEA (16):
- AKT1 (AKT serine/threonine kinase 1)
- CLK2 (CDC like kinase 2)
- CLK3 (CDC like kinase 3)
- DSTYK (dual serine/threonine and tyrosine protein kinase)
- DYRK1A (dual specificity tyrosine phosphorylation regulated kinase 1A)
- DYRK1B (dual specificity tyrosine phosphorylation regulated kinase 1B)
- DYRK2 (dual specificity tyrosine phosphorylation regulated kinase 2)
- DYRK3 (dual specificity tyrosine phosphorylation regulated kinase 3)
- DYRK4 (dual specificity tyrosine phosphorylation regulated kinase 4)
- PRKACA (protein kinase cAMP-activated catalytic subunit alpha)
- PRKCG (protein kinase C gamma)
- RPS6KA1 (ribosomal protein S6 kinase A1)
- RPS6KB1 (ribosomal protein S6 kinase B1)
- TESK1 (testis associated actin remodelling kinase 1)
- TESK2 (testis associated actin remodelling kinase 2)
- TNK2 (tyrosine kinase non receptor 2)

Further genes annotated to more specific terms (8):
LOC101905399, MAP2K5, MAP2K3, MAP2K2, MAP2K7, MAP2K1, MAP2K4, MAP2K6

Identifier: GO:0004712
Synonyms: dual-specificity kinase activity; dual-specificity protein kinase
Parent terms: is a protein kinase activity
Child terms with annotated genes: MAP kinase kinase activity (8)
